Organism: Homo sapiens
Source: Gene Ontology annotations
Aspect: biological process
Evidence codes: IEA electronic annotation; ISS sequence or structural similarity

Genes annotated directly (2):
- DLL1 (delta like canonical Notch ligand 1): involved in, ISS; IEA
- NRP1 (neuropilin 1): involved in, ISS (happens during hindbrain development; occurs in endothelial tip cell)

GO term: endothelial tip cell fate specification
The process involved in the specification of identity of an endothelial tip cell. Once specification has taken place, a cell will be committed to differentiate down a specific pathway if left in its normal environment. An endothelial tip cell is a specialized endothelial cell localized to the leading edge of an angiogenic sprout that senses extracellular signals and guides the directed growth of blood vessels.
Identifier: GO:0097102
Synonyms: angiogenic tip cell fate specification
Parent terms: is a blood vessel endothelial cell fate specification; part of sprouting angiogenesis
